Ras-related C3 botulinum toxin substrate 1 (RAC1)
Therapeutic Target Database, literature-reported target

Gene: RAC1
Synonyms: Cell migration-inducing gene5 protein
Class: Small GTPase
EC number: EC 3.6.5.2
Function: In its active state, binds to a variety of effector proteins to regulate cellular responses such as secretory processes, phagocytosis of apoptotic cells, epithelial cell polarization, neurons adhesion, migration and differentiation, and growth-factor induced formation of membrane ruffles. Rac1 p21/rho GDI heterodimer is the active component of the cytosolic factor sigma 1, which is involved in stimulation of the NADPH oxidase activity in macrophages. Essential for the SPATA13-mediated regulation of cell migration and adhesion assembly and disassembly. Stimulates PKN2 kinase activity. In concert with RAB7A, plays a role in regulating the formation of RBs (ruffled borders) in osteoclasts. In podocytes, promotes nuclear shuttling of NR3C2; this modulation is required for a proper kidney functioning. Required for atypical chemokine receptor ACKR2-induced LIMK1-PAK1-dependent phosphorylation of cofilin (CFL1) and for up-regulation of ACKR2 from endosomal compartment to cell membrane, increasing its efficiency in chemokine uptake and degradation. In synapses, seems to mediate the regulation of F-actin cluster formation performed by SHANK3. Plasma membrane-associated small GTPase which cycles between active GTP-bound and inactive GDP-bound states.

Drugs by highest clinical status
Terminated: EHT-1864 (inhibitor)
